Organism: Xenopus laevis
Source: Gene Ontology annotations
Aspect: biological process
Evidence codes: IEA electronic annotation; ISS sequence or structural similarity

Genes annotated directly (1):
- pycr3.L (pyrroline-5-carboxylate reductase 3 L homeolog): acts upstream of or within, IEA; ISS

Genes annotated directly: acts upstream of or within, IEA (4):
oat.L, aldh18a1.L, oat.S, pycr1.L

GO term: L-proline biosynthetic process
The chemical reactions and pathways resulting in the formation of L-proline, an L-enantiomer of a chiral, cyclic, nonessential alpha-amino acid found in peptide linkage in proteins.
Identifier: GO:0055129
Parent terms: is a L-proline metabolic process; is a glutamate family amino acid biosynthetic process
